Relations of Homo sapiens DRD3 in curated interaction databases, through Pathway Commons

DRD3 interacts with ADORA2A (IntAct) [PMID 34361094]; ARCN1 (IntAct/DIP) [PMID 22802617]; BRI3BP (BioGRID) [PMID 33961781]; CLIC6 (BioGRID/HPRD) [PMID 14499480]; COPB1 (IntAct/DIP) [PMID 22802617]; COPG1 (IntAct/DIP) [PMID 22802617]; CSNK1D (BioGRID) [PMID 33961781]; DRD1 (BioGRID) [PMID 18424554]; DSG4 (BioGRID) [PMID 33961781]; DUSP14 (BioGRID) [PMID 33961781]; EEF1B2 (HPRD) [PMID 14519448]; EEF1G (HPRD) [PMID 14519448]; EPB41 (HPRD) [PMID 12181426]; EPB41L1 (BioGRID/HPRD) [PMID 12181426]; EPB41L2 (HPRD) [PMID 12181426]; FLNA (BIND/DIP/BioGRID/HPRD) [PMID 10692483, 11320256, 11911837]; GIPC1 (BioGRID/HPRD) [PMID 14499480, 14617818]; GNAI1 (HPRD) [PMID 10978845]; GNAO1 (BioGRID) [PMID 32505358]; GPR143 (IntAct) [PMID 34361094]; GRB2 (BIND/BioGRID/HPRD) [PMID 9843378, 11384839]; H1-5 (BioGRID) [PMID 33961781]; H3-7 (BioGRID) [PMID 33961781]; LRRC15 (BioGRID) [PMID 33961781]; MDM2 (BioGRID) [PMID 32828283].
DRD3 interacts with MPDZ (BioGRID/HPRD) [PMID 14499480]; MRS2 (BioGRID) [PMID 33961781]; NCK1 (BIND/HPRD) [PMID 9843378]; NCS1 (BIND/BioGRID/HPRD) [PMID 12351722]; PDCD6IP (BioGRID) [PMID 18380665]; PRKCB (BioGRID) [PMID 29054428]; PTDSS2 (BioGRID) [PMID 33961781]; RDX (BioGRID) [PMID 14499480]; RGS9 (BioGRID) [PMID 32828283]; SELENBP1 (BioGRID) [PMID 33961781]; SH3GL1 (IntAct/DIP) [PMID 25517094]; SH3GL2 (IntAct/DIP) [PMID 25517094]; SH3GL3 (IntAct/DIP) [PMID 25517094]; SLC9A3 (BioGRID) [PMID 24308971]; TM9SF4 (BioGRID) [PMID 33961781]; USP33 (BioGRID) [PMID 36658650]; USP48 (BioGRID) [PMID 24308971, 33903120]; VSIG8 (BioGRID) [PMID 33961781].